# PMC5823716-onc2017356x6.xlsx-350POS Noreps txt-Supplementary Table 4 ESC SNAI1 FLK1hi UP Human Orthologs Of Top 350

Organism: Homo sapiens
Source: Enrichr library Rummagene signatures
Set type: gene sets mined from supplementary tables of open-access papers
Resource: https://rummagene.com/

Labelled up (354):
EGFL7 RASIP1 CTSO LXN ATF3 SAMD4A SPECC1 ART5 GATA6 MBNL2 ARHGAP31 ETS1 SOX18 ANXA3 HPGD ZNF711 SH3KBP1 ZEB1 SPARCL1 ATP2C1 TGFBR3 KLHL29 RHOJ LCP1 SHISA6
RUFY2 HDAC7 IFNAR2 FBN2 CREB3L2 POLR2M CD248 TET2 IGF2 INVS CDH5 GAD2 FLI1 DLC1 GFRA2 TWIST2 ABLIM1 RAMP2 GIMAP4 SHE NID1 ARHGEF15 LPAR6 PCDH7 S1PR1
ADGRA2 SMAD6 RAPGEF3 CCDC80 HS3ST3B1 GAS6 RGS2 AGO4 CXCL1 MMP2 CXCL2 GAB4 GIMAP8 CMTM3 SIX2 SERPINE1 MMD FOXC1 APLNR ARAP3 NFATC1 ANXA5 BMP6 KCNE5 SLC22A3
DUSP2 SCARF2 ADGRF5 MEF2C GADD45G ADRA2A PTPRE EXOC6 MAST4 PLXNC1 NRIP1 SMARCA5 TFPI IMPACT GFOD1 GCHFR SCARA3 ITPKB SMARCA2 CLEC1B NIPA1 COL26A1 FZD4 TAX1BP3 ONECUT2
SLC4A4 ENDOD1 FILIP1L NRP2 DCHS1 ADGRL4 DUSP4 PCDH17 WNK4 HHEX CCDC82 PIK3R1 KLHL6 STING1 SCN3B COL3A1 CTSH LRRC8E CLVS1 BTG1 AKAP5 CPE FNDC3B RSPO3 SLC32A1
COL5A2 ICAM2 SEMA6D TSPAN9 MYCT1 TAL1 PTPRM TGFB1I1 EBF1 LATS2 CEBPD EDNRA CADM3 KITLG PMP22 FLRT2 ZEB2 TF ANGPT1 HHAT COPA PDE4DIP TMEM204 FMO1 YPEL2
NR2F1 TFAP2E SOCS3 KANK4 PCDH12 MDFIC GRB10 TACC1 ELK3 IGF1 FN1 SEMA3F VIM HMGA2 TGFBI HMCN1 TSHZ1 PCNX1 EREG ZNF354B CHST2 MSRB3 DYSF FSTL1 DUSP18
LMO2 HAS2 CDK17 TANC2 CNTN3 DDC ECSCR ENG GHR ITPRIPL2 CD40 ST8SIA1 LAPTM5 GCOM1 FLT1 LIMCH1 GATA3 NAALAD2 RFLNA SYNPO IRX3 EHD2 EMP1 RIN3 FRZB
LAMA4 CXCL3 KCNK6 FEV ITGA1 FAM89A THSD4 GAP43 APOBEC2 GRK5 SLC12A5 AJAP1 CHSY3 CD34 PEG3 GAS7 ADAM12 ASB4 ZFPM1 TGFB2 THSD7A NRGN ADNP2 BRAF ITPR2
RBFOX2 RBMS1 HAPLN1 PKNOX2 PHLDB2 STAT3 GEM DKK1 NPL UBASH3B GLIPR2 ESAM STARD8 BICD2 FBN1 CD38 NR2F2 MEX3B LIFR SGPP1 FLT4 ZCCHC24 ASXL3 TEK ECE1
TNFAIP2 BAMBI SOX17 CYP26A1 CA3 RASAL2 ANTXR2 LYN SYS1 SERPINH1 THSD1 PPP1R13B NRP1 SUSD4 FLRT3 ZFP28 VAV3 ISL1 NAV1 KALRN MEIS1 AMIGO2 RASGRP3 EMILIN1 KCNE3
EYA1 TGFBR2 TMTC2 FGD5 HS3ST3A1 TSPAN8 SOST EBF2 ERG PAM RCBTB2 TSPAN18 CDC42EP1 TBX20 S100A16 PHLDA1 RBFOX1 ATXN1 HAND2 MYZAP ARHGAP28 RCSD1 CALD1 PRKCH RAB27B
LHX1 TTC28 COL4A2 PRRX2 GP1BB SLIT3 FAT4 CSGALNACT1 IL6ST LIX1L NFIX CDH11 PROS1 SPATA6 LYL1 KDR CALCRL BGN ADAMDEC1 ATP7A SERPINF1 LGR5 TWIST1 ETV2 ID3
NFIA MAP4K4 FAM114A1 KIRREL1 ITGA4 GATA2 GAB2 GNG11 JUN HEPH RHBDF1 SOX7 CADPS ID1 COL4A1 EXOC3L1 MAPRE2 BMP2 SHANK3 AMOT EDIL3 ZFPM2 ID4 MECOM MEGF10
PCDHGC4 IGFBP4 PKDCC CBFA2T3

Study: PMC5823716
